microRNA set: Sbno1
Species: Mus musculus
Database: miEAA, miRTarBase mature

microRNAs (4):
- mmu-miR-425-5p
- mmu-miR-26a-5p
- mmu-miR-136-5p
- mmu-miR-3104-5p
